renal artery
Homo sapiens, Harmonizome dataset TISSUES Text-mining Tissue Protein Expression Evidence Scores

A branch of the abdominal aorta which supplies the kidneys, adrenal glands and ureters. (BRENDA Tissue and Enzyme Source Ontology, BTO_0001165)

Set type: tissue
Association: protein-tissue associations from automated text-mining of biomedical literature
Measurement: association by text-mining

Genes (203):
REN, ACE, AAAS, NPPA, STK10, FBXL20, KNG1, EDN1, ALB, NOS3, EDNRA, HTN3, NF1, SOD2, RCHY1, PGRMC1, PDXP, AVP, ADRA1A, AGT, PTGIR, ARHGEF12, HTN1, LCN2, DNAH8,
NPR1, GUCY2C, PLAT, CRP, MPO, ADRA1B, EDN3, INS, CST3, CAT, AGTR1, NPY, MLX, ADM5, PRB3, NCBP3, GLB1, PDHX, POU6F2, NCOA1, ADM, ADRA1D, MME, ICAM1, PTGS2,
EPHX2, GPX5, IGF1, F5, MTHFR, GPX4, RADIL, CCL2, THY1, TBXA2R, GPX1, IRX2-DT, GJA5, PTH, EDA, CPA6, SLC25A15, TAC1, IGLV1-47, ENPEP, PXDNL, PGF, ADRB1, PPP1R12C, WT1,
NPPB, CYP20A1, CALCA, PTGS1, BDKRB2, CLIP3, APBB1, PCNA, CABIN1, GCG, DECR1, F2, GSTO1, TNF, ADO, IL6, CASP3, ALPG, HMOX1, ALPL, ALPP, ARAP1, GORASP2, CMA1, MMP2,
SYT17, MPV17, AIRE, TGFB1, RNASEH2A, KCNQ5, ACE2, BAX, NCBP1, HAVCR1, ATP6AP2, PPT1, COX11, TTR, HIF3A, LYZ, F3, PDGFB, NLRP12, GOT1, ADORA1, CYP2B6, AQP1, HSPA4, PTGDS,
GPS1, AVPR1A, ADA, RARA, KMT2A, KLF2, PDGFA, SLC4A5, APOE, PIK3C2A, LOX, ACTB, DBH, GOT2, EDNRB, KCNQ3, PLG, UCN, APLNR, VIPR1, ACTG1, GGT1, VASP, PPARG, MMP9,
GRAP, KCNQ4, SLC6A1, RRBP1, KCNA2, GJA1, SYCN, MB, SEPTIN1, TERF2, P2RX1, HAT1, SRMS, ANGPT1, DCN, NDUFB9, PDE3A, NOX4, WIPF2, NLE1, CLIP1, IL1B, F13A1, CD79A, ATP11A,
CHRM3, MGAM, FTL, ADD1, A4GALT, SERPINC1, FTH1, RER1, PRAC1, PHIP, HIF1A, UBQLN1, RLN1, HLA-C, ACD, FOS, MRGPRD, SLC4A7, HBA2, ZC3HC1, FN1, PF4, DAXX, FUT2, GLYAT,
CNOT2, ANGPT2, MADD
